ZFPM2 (zinc finger protein, FOG family member 2)
Homo sapiens, ChEA3 tissue library, lung

Content: genes co-expressed with the factor in samples of this tissue

Co-expressed genes (300):
NAV3, WTIP, GADL1, EYS, AL023806.1, EFCAB3, SHC4, RDH16, ZSCAN30, UTS2B, UNC80, PEAK1, KCNB1, ZC3H11D, ZNF471, ZNF670-ZNF695, NEGR1, CYB5R5, LDHAL6CP, MYLK3, GSG1, ZNF519, PCDHA4, CCDC125, C4orf36,
ACOT11, HTN1, ABCA9, POTEC, ALG11, RP11-536C10.3, RP11-307A17.2, RP11-10O17.1, CCDC122, LRRTM4, CCDC169, CFAP69, C4BPB, PGM5P2, AC008072.1, TMEM182, MGAT4C, ERVW-1, TBC1D32, TMEM212, DPY19L2P2, CLN5, ASB3, RP11-153M7.3, GLIPR1L2,
ABCC9, FAM47E, CECR7, DUX4L26, RP1-76C18.1, KLHL33, ADAMTSL3, ACSM2A, DUX4L19, SULT1B1, NXNL2, RP11-192H23.4, RP11-308D16.2, EPPIN, CRYBB2P1, FAM228B, KIAA1328, CYSLTR1, REXO1L1P, TCTN1, HERC2P8, SLC22A25, HERC2P5, CT476828.21, CT476828.5,
MTRFR, BBS5, KPNA5, IGFL4, AP002962.1, APOL4, L2HGDH, RP5-1000K24.2, HTN3, INO80C, MED9, STK33, SLC38A9, TBC1D8B, LINC02898, ZNF445, CT476828.20, RP11-47I22.4, MIPOL1, OR4A14P, TMEM45A, XKR9, MYORG, GNRHR2, ATP10B,
TTC7B, RGMA, C15orf40, RP11-526A4.1, FAM241A, ZKSCAN3, RP11-9J18.1, RP11-402K9.1, ZNF562, FAM221A, CES3, CCDC30, CYB5R4, FGF13, SRD5A1, RASEF, CAPS2, BLOC1S6, STARD8, SLC35E3, HTRA4, INTU, FSIP2, CYP3A5, ASPA,
MCF2L2, CYP46A1, TCAF2, MROH7, PACRGL, ZNF793, ZNF788P, DYNAP, SCD5, SPTLC3, RPS6KA5, FOXD4L5, SPP2, CFAP54, ARHGAP22, FTO, SLC16A2, OPHN1, WDPCP, SHISA9, ORC4, AC008132.13, GYG2P1, B4GALNT2, ANKRD20A3P,
CFAP92, FBXO15, RP11-74M13.4, SCART1, USH2A, NEDD4, KCNE4, METTL21A, GALR1, STK3, TTC34, PATE4, SPINK9, ZNF37BP, ROCK1P1, REV3L, FRK, MAB21L3, NOPCHAP1, NIBAN3, ZNF493, TECRL, CCDC90B, KATNAL2, TEX9,
PARP15, SLCO1A2, RP1L1, HLA-L, CHP2, REDIC1, EFCAB6, LCLAT1, PPIP5K2, TYRO3, ODF2L, RP11-432M8.5, DELEC1, FAM135B, HELB, ANKRD20A8P, TBC1D29P, SKINT1L, GOLGA8F, GSTM2, ATP9B, RPAP2, CDC27P1, DNM1P51, UGGT2,
CCDC144A, UGT8, RP11-749H20.3, SPATA6L, AC008565.1, ZNF705G, SLC14A2, LRTM3, XKR4, RP5-1063M23.3, AC009299.4, RILPL1, ATXN3, FER, CACNB4, ADAM32, KIR3DX1, PDE6A, MORC4, ABHD12B, SULT1C5P, GTF2IP13, ZNF780A, ADH4, USP17L11,
RGSL1, CPN2, SERPINA10, TPH2, TTL, ANKLE1, ZNF429, PCSK5, DNM1P46, RP11-203I2.2, AKR1B15, COL28A1, ZNF280D, C2CD3, PDE12, USP33, RAD51D, TOGARAM2, NANOG, CHRNA7, CA5A, KIAA2012, TSLIG3C, KIF6, FAM90A24,
TCP10L3, FAM120C, RPL3L, FERRY3, ZNF667, DNAH8, NME7, PKD1L2, RP11-646I6.3, LARGE1, GRIN2B, RP11-484L7.2, FAM153B, ASTN2, MTCO1P1, TSSC2, UNC13C, ZNF506, CDC27P3, HHLA1, ABCC12, RP11-726G1.1, ACSM2B, SLC22A8, CCDC148,
ZDHHC15, HERC2P4, DUX4L25, PGBD2, GOLGA8R, EPB41L4A, OPRM1, USP6, SLC2A5, RILPL2, TBCK, OR7E94P, TEX35, AGO3, CSMD2, OR11A1, DCHS2, NOS1, LRRC57, LPA, SLC7A14, SCRN3, DUX4L18, C12orf60, PKD1L1
